Organism: Candida tropicalis MYA-3404
Source: Gene Ontology annotations
Aspect: biological process
Evidence codes: IEA electronic annotation

Genes annotated directly: acts upstream of or within, IEA (41):
- CTRG_05164 (uncharacterized protein)
- GCN2 (serine/threonine-protein kinase)
- SWE1 (tyrosine protein kinase)
- MED3 (Med3p)
- MSS11 (Mss11p)
- IFU5 (WW domain-containing protein IFU5)
- CTRG_01856 (uncharacterized protein)
- VMA11 (H(+)-transporting V0 sector ATPase subunit c')
- KIC1 (putative serine/threonine protein kinase)
- CTRG_03949 (serine/threonine protein kinase)
- CTRG_03003 (metalloendopeptidase)
- RBF1 (Rbf1p)
- ZCF15 (Zcf15p)
- CTRG_06062 (serine/threonine protein kinase)
- CTRG_04985 (MFS transporter)
- SNF1 (AMP-activated serine/threonine-protein kinase catalytic subunit)
- CTRG_06117 (uncharacterized protein)
- CKB2 (casein kinase 2 regulatory subunit)
- CTRG_05610 (protein serine/threonine phosphatase)
- CBK1 (serine/threonine protein kinase)
- CTA26 (Cta26p)
- CUP5 (H(+)-transporting V0 sector ATPase subunit c)
- GAL7 (UDP-glucose:hexose-1-phosphate uridylyltransferase)
- CTRG_00809 (serine/threonine protein kinase regulatory subunit)
- CCN1 (Ccn1p)
- CTRG_02134 (uncharacterized protein)
- DHH1 (DExD/H-box ATP-dependent RNA helicase)
- CLN3 (cyclin)
- HGC1 (cyclin)
- VMA4 (H(+)-transporting V1 sector ATPase subunit E)
- ZCF8 (Zcf8p)
- CLA4 (serine/threonine protein kinase)
- CTRG_04318 (uncharacterized protein)
- IRE1 (bifunctional endoribonuclease/protein kinase)
- CTRG_02492 (uncharacterized protein)
- CKB1 (casein kinase 2 regulatory subunit)
- CTRG_03167 (serine/threonine protein kinase)
- CTRG_00903 (protein kinase)
- MEC1 (protein kinase)
- GIN4 (protein kinase)
- CTRG_06157 (uncharacterized protein)

Further genes annotated to more specific terms (106):
ACE2, ADA2, ADH1, ADH5, AHR1, ALS6, ARG81, BCR1, BGL2, BRG1, CAS4, CAS5, CAT2, CHK1, CPH1, CRZ2, CSR1, CTRG_00099, CTRG_00478, CTRG_00944, CTRG_01728, CTRG_01910, CTRG_02074, CTRG_02229, CTRG_03786,
CTRG_04251, CTRG_04290, CTRG_04509, CTRG_04534, CTRG_04906, CTRG_04948, CTRG_05298, CTRG_05301, CTRG_05694, CYR1, CZF1, DAL81, DSE1, ECE1, FAS2, FCR3, FGR27, GCA2, GCN4, GUP1, HSP104, IFD6, IPT1, KEM1, LEU3,
MDS3, MED20, MET4, MKC1, MOB2, MP65, MRR2, NDH51, NDT80, NOT3, NOT4, NUP85, PDE2, PDX1, PEP12, PGA1, PGA26, PGA7, PHR1, PIKA, PMT1, PMT2, PMT4, PMT6, RAS1,
RBT5, RHR2, RIX7, ROB1, SMI1, SNF5, SOH1, SRB9, STE2, SUC1, SUN41, SUR7, SUV3, TAF14, TEC1, TPK2, TRY3, TRY4, TRY5, TRY6, TYE7, UGA33, VPS1, WAR1, WH11,
WOR1, XOG1, YAK1, ZCF31, ZCF39, ZNC1

GO term: single-species biofilm formation
A process in which planktonically growing microorganisms of the same species grow at a liquid-air interface or on a solid substrate under the flow of a liquid and produce extracellular polymers that facilitate matrix formation, resulting in a change in the organisms' growth rate and gene transcription.
Identifier: GO:0044010
Parent terms: is a biofilm formation; is a biological process involved in intraspecies interaction between organisms
Child terms with annotated genes: single-species biofilm formation in or on host organism (11); single-species submerged biofilm formation (111)
